PU141
Homo sapiens, Probes & Drugs

Targets (4):
- KAT2B (lysine acetyltransferase 2B): biochemical pActivity 4.59
- CREBBP (CREB binding lysine acetyltransferase): biochemical pActivity 5.54
- EP300 (EP300 lysine acetyltransferase): biochemical pActivity 5.23
- KAT2A (lysine acetyltransferase 2A): biochemical pActivity 4.06; cellular pActivity 4.06
